Set: protein localization to synapse (GO:0035418)
Species: Danio rerio
Database: FishEnrichr library GO Biological Process GeneRIF
Set type: genes linked to the term through PubMed papers that mention both

Genes (9):
- 192346
- clrn1 (clarin 1)
- ctbp1 (C-terminal binding protein 1)
- ctbp2l (C-terminal binding protein 2, like)
- entpd1 (ectonucleoside triphosphate diphosphohydrolase 1)
- musk (muscle, skeletal, receptor tyrosine kinase)
- panx1a (pannexin 1a)
- wnt11 (wingless-type MMTV integration site family, member 11)
- wnt4 (wingless-type MMTV integration site family, member 4)
